Organism: Canis lupus familiaris
Source: Gene Ontology annotations
Aspect: biological process
Evidence codes: IEA electronic annotation

Genes annotated directly (2):
- NLGN1 (neuroligin 1): involved in, IEA
- SHANK3 (SH3 and multiple ankyrin repeat domains 3): involved in, IEA

GO term: NMDA glutamate receptor clustering
The receptor clustering process in which N-methyl-D-aspartate (NMDA) receptors are localized to distinct domains in the cell membrane.
Identifier: GO:0097114
Synonyms: N-methyl-D-aspartate receptor clustering; NMDA receptor clustering
Parent terms: is a neurotransmitter-gated ion channel clustering; part of postsynaptic membrane organization
